Relations of Homo sapiens HYAL2 in MSigDB transcription factor motif sets, through Pathway Commons

HYAL2 has its expression controlled by EGR1; EGR2; EGR3; EGR4; ELF2; ETS1; ETS2; ETV7; FOXO4; GABPA; GABPB2; GTF2A1; GTF2A2; HIF1A; LEF1; MAF; MYC; MYCN; MYOD1; NHLH1; PAX4; REPIN1; SMAD4; SOX9; SP1.
HYAL2 has its expression controlled by SPZ1; TCF3; TFAP4; VDR.